# metabolic syndrome

Organism: Homo sapiens
Source: Harmonizome dataset GAD Gene-Disease Associations
Set type: disease
Association: gene-disease associations curated from genetic association studies
Measurement: genetic association by data aggregation from genome-wide association and other genetic association studies

OMIM mapping confirmed by DO. [SN]. (Human Disease Ontology, DOID_14221)

Genes (159):
PDX1 UCP3 APOE PON1 MTHFR CCL2 IL15RA IL15 FDFT1 GLO1 ABCG8 IGFBP1 FADS2 ELN PDE4D BMAL2 FOXC2 ADCYAP1 USF1 PSMA6 CCL11 TLR4 SLC27A1 UBL5 NCOA3
PLCB4 PALLD ENPP1 MMP3 CPB2 PECAM1 CSH2 SELE LEP MMP12 CRY2 IL1B TCF7L2 AHSG THBS2 FTO LEPR NPY ROS1 AGTR1 AKAP10 PTGS1 CSH1 IRS1 UCP1
F3 LIPC APOB ACACB SERPINE1 PPP1R3A LTA4H CX3CR1 ICMT FABP1 MKKS PPARGC1A MMP1 UTS2 LIMK1 ADA ANXA5 ABCA1 ADIPOR2 CTSG FABP2 IL1A GPX1 APOA4 IL18
APOC3 HMOX1 ESR1 PPARG IDE HSPA8 LRP8 FAAH TNF CLOCK ALOX5AP AGT IGF2BP2 GHSR SREBF2 SREBF1 ABCC6 LCT VIP KCNJ11 PAX4 VIPR2 AGTR2 NOS3 GJA4
ADRB2 EDN1 ACADS GH2 WRN TIMELESS ITGB2 PCK1 UCP2 ESR2 ANGPTL6 C3 BCHE DRD2 RETN BMAL1 IL10 GHR VKORC1 ZMPSTE24 PPARA NPAS2 OR13G1 HNRNPUL1 LMNA
ACE FNTA OPN4 PTGIS TNFRSF13B FGB COL3A1 GCLM LGALS2 FNTB CD40LG LTA CETP AMPD1 AR PARL ADIPOR1 PTGS2 VDR P2RY12 VEGFA HSD11B1 WFS1 ABCC8 ADRB3
PER2 GHRL PDZK1 TRIB3 APOA5 ADIPOQ GNB3 PLIN1 LDLR
